Curated Gene Ontology annotations of one organism
Evidence codes: ISS sequence or structural similarity

pronephric nephron development (biological process, GO:0039019)
- sec61a (Protein transport protein Sec61 subunit alpha): involved in, ISS

protein targeting to ER (biological process, GO:0045047)
- sec61a: involved in, ISS

endoplasmic reticulum membrane (cellular component, GO:0005789)
- sec61a: located in, ISS

Organism: Boreogadus saida
